Organism: Homo sapiens
Source: Probes & Drugs

Targets (8):
- ALDH1A1 (aldehyde dehydrogenase 1 family member A1): biochemical pActivity 4.4
- HSD17B10 (hydroxysteroid 17-beta dehydrogenase 10): biochemical pActivity 4.4
- KDM4E (lysine demethylase 4E): biochemical pActivity 4.4
- KMT2A (lysine methyltransferase 2A): biochemical pActivity 4.65
- LEF: biochemical pActivity 4.8
- MAPT (microtubule associated protein tau): biochemical pActivity 4.5
- MEN1 (menin 1): biochemical pActivity 4.65
- TSHR (thyroid stimulating hormone receptor): biochemical pActivity 4.6

Compound: WAY-321992
